microRNA: hsa-miR-382-5p
Species: Homo sapiens
Database: DIANA-TarBase v9

Targets supported by ELISA, Luciferase Reporter Assay, Western Blot (1):
PTEN

Targets supported by HITS-CLIP (849):
ABCA2, ABCA5, ABCC10, ABCE1, ABHD13, ABHD16A, ABHD2, ABI2, ACADVL, ACOT7, ACTN2, ADAM10, ADAR, ADARB1, ADGRG6, ADGRL1, ADGRL3, ADGRL4, ADIPOR2, ADM, AFDN, AFF3, AGFG2, AGO1, AGT,
AHCYL1, ALAS1, ALCAM, ALG13, AMER3, AMOTL1, AMOTL2, ANKFY1, ANKRD11, ANKRD45, ANLN, ANOS1, ANXA7, AP1S1, AP3D1, APAF1, APC, APC2, APPBP2, AQP1, AQR, ARAF, ARB2A, ARFGEF3, ARHGAP35,
ARHGEF40, ARID2, ARIH1, ARL4A, ARNT2, ARPC1B, ASAP2, ASIC1, ASMTL, ASPHD1, ASTN1, ASXL3, ATF2, ATL1, ATL3, ATP2B1, ATP2B3, ATP2B4, ATP2C1, ATP5F1A, ATP6AP2, ATP6V1A, ATP6V1C1, ATP6V1G2-DDX39B, ATP8A2,
ATXN2L, ATXN7L3, AUTS2, AXL, BBS10, BCL6, BEND5, BLTP3B, BMERB1, BPTF, BSN, BTBD7, BTD, C2CD2L, C3, CAB39, CAB39L, CACNA1B, CACUL1, CADPS, CALM1, CAMSAP2, CAMSAP3, CAMTA1, CAND1,
CAND2, CAPN7, CBX3, CCDC184, CCDC28A, CCDC6, CCDC80, CCND1, CCNK, CCNO, CD164, CD4, CD44, CD53, CD63, CDC27, CDC42BPA, CDC42BPB, CDH11, CDH2, CDH5, CDS2, CDV3, CELSR2, CEMIP,
CEP15, CEP57L1, CERS5, CFB, CGNL1, CHAD, CHD2, CHEK2, CHERP, CHRM3, CHRNB2, CHST15, CHUK, CIC, CIRSR, CISD1, CIT, CKAP5, CLINT1, CLK1, CLPTM1, CLUH, CNN3, CNR1, CNTNAP1,
CNTNAP5, COG2, COL14A1, COL5A1, COL6A1, COPB1, CORO1C, CORO2B, COX15, COXFA4, CPD, CPEB3, CPOX, CPSF1, CPSF2, CRABP1, CREBL2, CRNKL1, CRTAP, CSDE1, CSK, CSMD2, CSMD3, CSNK1E, CSNK2B,
CTBP1, CTIF, CTRB2, CTSF, CYFIP2, DAAM2, DAB2IP, DCAF12, DCUN1D2, DDB1, DDI2, DDR2, DDX17, DDX59, DENND4C, DHX29, DIAPH1, DKK2, DLG2, DLGAP3, DLL4, DMD, DNAJB14, DNAJC13, DNM1,
DOCK4, DOCK9, DOP1A, DPF2, DPH5, DPYSL5, DTD1, DUSP3, DVL2, DVL3, DYM, DYNC1H1, DYNC1I1, DYNLRB1, EBF4, EBI3, ECPAS, EDIL3, EEA1, EEF1A2, EEF2, EEFSEC, EFR3B, EGFR, EGR1,
EHMT2, EIF2A, EIF3E, EIF3K, EIF3L, ELAVL1, ELL, ELMO1, ELOVL5, ELP1, EML3, ENSG00000244255, ENSG00000250424, ENSG00000256500, ENSG00000258830, ENSG00000260729, ENSG00000260836, ENSG00000264187, ENSG00000282278, ENSG00000283782, ENSG00000284292, ENSG00000284776, ENSG00000285304, ENSG00000285542, ENSG00000285777,
ENSG00000285932, ENSG00000285953, ENSG00000286001, ENSG00000288643, ENSG00000289027, ENSG00000289720, EP300, EPB41L4B, EPHB1, EPN2, ERBIN, ERCC6L2, ERO1A, ESD, EWSR1, FABP6, FADS2, FAM13B, FAM171B, FAM193A, FAM199X, FAM50B, FAM8A1, FARSB, FASN,
FBXL5, FBXO11, FBXO38, FBXW7, FBXW8, FCGBP, FEM1C, FER, FEZ1, FGF14, FGF2, FGFRL1, FKBP15, FLCN, FLNA, FLNC, FNDC3A, FOS, FOXG1, FRMD6, FRY, FXR1, GABBR2, GABPB1, GALNT10,
GAN, GAPDH, GCOM1, GDAP1L1, GGT7, GIGYF2, GIT1, GNA13, GOLGA1, GOLPH3, GPAA1, GPAT4, GPATCH11, GPATCH8, GPD1, GPI, GPR180, GPR63, GRB2, GREB1L, GRIA2, GRIN2A, GRIN2B, GRM1, GUCY1A2,
H2BC8, H6PD, HADHA, HAT1, HCFC1, HEATR1, HEATR5B, HECTD1, HECTD3, HECW1, HECW2, HERC1, HERC2, HEXA, HEXB, HEY2, HHIP, HIF1A, HIP1, HIPK2, HLTF, HMG20A, HMGXB3, HNRNPA2B1, HNRNPH3,
HNRNPL, HNRNPUL2-BSCL2, HOPX, HPCA, HSD17B10, HSP90B1, HTT, IFIH1, IGF1R, IGF2R, IGFBP4, IL6ST, INO80, INSR, IRF2BP2, ISG20L2, ITCH, ITGA5, ITGB2, ITGB8, ITPR2, ITPR3, ITPRID2, ITSN1, JAK1,
KANK2, KAT6B, KAT7, KBTBD3, KBTBD4, KBTBD7, KCNJ6, KCNN2, KCNQ5, KDM1A, KDM2A, KDM6A, KDM6B, KDSR, KIAA1549L, KIDINS220, KIF13B, KIF21A, KLF9, KLHDC10, KLHL18, KLHL36, KMT2C, KPNA1, KPNA4,
KRIT1, KSR1, L1CAM, LAMC3, LARGE1, LDLRAD4, LETM1, LIMA1, LMO7, LOXL2, LPAR1, LPGAT1, LRP1, LRP12, LRRC7, LRRN1, LTK, LTN1, LUC7L, LZTR1, MAFB, MAG, MAGED1, MAML1, MAN1C1,
MAN2A2, MAN2B1, MAP1B, MAP1LC3B2, MAP3K5, MAPK8IP2, MAPK8IP3, MAPKAPK5, MAPRE3, MARK2, MARS1, MAST3, MCF2L2, MDN1, MED12, MED19, MEF2A, METTL3, MEX3B, MGA, MID1, MIGA2, MKNK2, MLLT1, MMP16,
MMP2, MNS1, MORC3, MPDZ, MRPL23, MRPL9, MRPS27, MRTFB, MT-CO1, MTMR4, MTURN, MVD, MXD1, MYH14, MYO5A, MYT1L, MYZAP, NAMPT, NAP1L4, NBAS, NCAM1, NCAM2, NCOA2, NCOA3, NDUFS1,
NECAB1, NEGR1, NEK10, NEK6, NEMF, NETO1, NFASC, NFAT5, NFATC3, NFE2L1, NFIA, NFIX, NISCH, NKAP, NLGN4Y, NNT, NOL4L, NOP9, NOTCH1, NPAT, NPLOC4, NR1D1, NRAP, NRF1, NRP1,
NRXN3, NUAK1, NUAK2, NUCKS1, NUP153, NUP155, OAZ2, OGDH, OLA1, OSGEPL1, OTUD5, PACSIN1, PAIP2, PALM2AKAP2, PAPOLA, PARP14, PARP4, PBRM1, PCDH11X, PCF11, PCLO, PCM1, PCNX3, PCOLCE, PCSK2,
PDCD2, PDCD6, PDE1B, PDE2A, PDE4B, PDE4DIP, PDGFRA, PDIA3, PDXP, PEDS1, PEDS1-UBE2V1, PEF1, PEG10, PEX1, PEX5L, PFAS, PFKFB3, PFKL, PHAF1, PHC3, PHF20, PHF21A, PHKG1, PHLPP2, PHYHIP,
PI4KA, PIGG, PIGZ, PIK3CG, PIP4K2A, PITPNM3, PLAA, PLBD2, PLD5, PLEC, PLEKHA1, PLEKHA6, PLEKHH1, PLOD2, PLPPR4, PLXDC2, PLXNA2, PLXNA4, PMPCB, PMVK, PNLIPRP1, POLG2, POLR2B, POLR3A, PPM1K,
PPP1R12A, PPP2R2B, PPP6R2, PPT2, PPT2-EGFL8, PRDM10, PRKAR1B, PRKCB, PRKCD, PRKCZ, PRKDC, PRNP, PRPF3, PRPF39, PRPF8, PRXL2A, PSKH1, PSMC2, PSMD14, PSMD2, PTBP3, PTCH1, PTCHD1, PTK2B, PTPMT1,
PTPN9, PTPRO, PTPRU, PURA, PURB, PYGB, PYGL, QKI, QRSL1, R3HDM1, R3HDM2, RAB11B, RAB29, RAB6B, RAD50, RAI1, RAI14, RANBP6, RAP1GAP, RAP1GDS1, RAP2A, RAPGEF2, RASA2, RASGEF1A, RBM23,
RCOR2, REPIN1, REPS2, RFX5, RGR, RIDA, RIMS2, RIOK2, RNF115, RNF130, RNF145, RNF213, RNF24, RNPC3, RPAP2, RPL10A, RPL11, RPS17, RPS6KA6, RPS6KB1, RRM1, RRP12, RYR2, S100A16, SAE1,
SALL1, SAMM50, SBNO1, SCAF1, SCAMP1, SCAMP4, SCCPDH, SCML2, SCN1A, SCN2A, SCN3A, SCRN1, SDCBP, SEC24A, SEC31A, SELENON, SENP6, SEPTIN11, SEPTIN3, SERPINE2, SETX, SEZ6, SF3B1, SF3B3, SGK1,
SGPP1, SH3BP4, SH3PXD2A, SHANK2, SHC3, SLAIN2, SLC17A7, SLC25A14, SLC25A4, SLC2A12, SLC32A1, SLC35F2, SLC38A2, SLC41A1, SLC4A3, SLC9A6, SLF1, SLITRK2, SMARCA5, SMC1A, SMC2, SMC4, SNX16, SNX3, SON,
SORCS1, SOS2, SOX10, SOX11, SOX2, SP3, SP4, SPAST, SPOCK2, SRPK2, SRRM2, ST3GAL2, STAC2, STARD10, STMN1, STMN2, STOM, STT3A, STXBP5L, STXBP6, SUCLG1, SUCO, SUN1, SUPT3H, SUPT6H,
SURF4, SV2B, SYNE1, SYNRG, SYT5, TAGLN3, TANC2, TARBP1, TAX1BP1, TBC1D20, TCERG1, TCF4, TECPR2, TEX10, TGFBI, TGFBR1, TGFBR3, THY1, TIPARP, TLE3, TM9SF2, TM9SF4, TMEM108, TMEM131, TMEM132A,
TMEM135, TMEM145, TMEM184B, TNFRSF11B, TNKS2, TNPO1, TNRC6C, TOPORS, TOR3A, TOX4, TPTEP2-CSNK1E, TRANK1, TRAPPC10, TRAPPC14, TRIM3, TRIM41, TRIM5, TRIP11, TRIP12, TRIR, TRMT112, TRMT6, TRPM3, TRPM7, TSC2,
TSC22D1, TSNAX, TSNAX-DISC1, TSPYL4, TTBK2, TTLL12, TTLL7, TTYH3, TUBGCP3, TVP23A, TXNIP, TYRO3, UBA6, UBE3A, UBE4A, UBP1, UBR3, UBR4, UGGT1, UHRF2, UNC13A, UQCRH, USP47, USP8, VAMP5,
VASH1, VCPIP1, VPS39, VSIG10L, VSIR, VWF, WASHC5, WDR26, WDR35, WDR37, WDR55, WDR7, WNK1, XKR4, XPNPEP3, XPO7, XRCC5, YAF2, YAP1, YBX1, YEATS2, YES1, YJU2B, YLPM1, YME1L1,
ZBED8, ZBTB20, ZBTB38, ZBTB4, ZC3H6, ZCCHC14, ZEB2, ZFP91, ZKSCAN1, ZMYM1, ZNF148, ZNF207, ZNF24, ZNF292, ZNF423, ZNF462, ZNF506, ZNF507, ZNF532, ZNF644, ZNF777, ZNFX1, ZNHIT1, ZNRF1

Targets supported by HITS-CLIP, qCLASH (1):
- TUBA1A (tubulin alpha 1a)
